Organism: Homo sapiens
Source: miEAA, NPInter mature

microRNAs (3):
- hsa-miR-139-3p
- hsa-miR-670-5p
- hsa-miR-876-5p

microRNA set: RP11-229P13.2
